phenytoin
Homo sapiens, DSigDB

Evidence: approved drug, PubChem bioassay activity

Targets (17):
- CYP1A2 (cytochrome P450 family 1 subfamily A member 2)
- CYP2C19 (cytochrome P450 family 2 subfamily C member 19)
- CYP2C9 (cytochrome P450 family 2 subfamily C member 9)
- CYP2D6 (cytochrome P450 family 2 subfamily D member 6 (gene/pseudogene))
- CYP3A4 (cytochrome P450 family 3 subfamily A member 4)
- NFE2L2 (NFE2 like bZIP transcription factor 2): Potency 34.3762 uM
- NR1I2 (nuclear receptor subfamily 1 group I member 2): Potency 35.4813 uM
- SCN10A (sodium voltage-gated channel alpha subunit 10)
- SCN11A (sodium voltage-gated channel alpha subunit 11)
- SCN1A (sodium voltage-gated channel alpha subunit 1)
- SCN2A (sodium voltage-gated channel alpha subunit 2)
- SCN3A (sodium voltage-gated channel alpha subunit 3)
- SCN4A (sodium voltage-gated channel alpha subunit 4): Ki 24.0 uM
- SCN5A (sodium voltage-gated channel alpha subunit 5)
- SCN7A (sodium voltage-gated channel alpha subunit 7)
- SCN8A (sodium voltage-gated channel alpha subunit 8)
- SCN9A (sodium voltage-gated channel alpha subunit 9)
